Organism: Caenorhabditis elegans
Source: WormEnrichr library GO Molecular Function GeneRIF Predicted zscore
Set type: genes predicted for the term from their co-expression with genes already linked to it

Genes (200):
ace-2 acn-1 acy-3 aex-3 ajm-1 alg-1 apa-2 apl-1 asd-2 atgp-1 attf-4 B0198.3 bam-2 bar-1 blmp-1 C01B10.11 C02B10.3 C11E4.6 C14A4.12 C18D11.1 C34C12.6 camt-1 cdh-1 cdh-5 cdh-9
ceh-18 cfi-1 chtb-1 clc-6 clc-8 cor-1 cyp-42A1 daf-12 deb-1 dep-1 dlk-1 dnbp-1 dpy-3 dre-1 dyc-1 dys-1 eef-1A.2 eff-1 efn-2 egl-15 egl-19 egl-30 egl-44 egl-8 eps-8
exc-5 exc-7 F10G8.8 F11D5.1 F13D11.4 F13D2.1 F14B8.5 F23H12.5 F30H5.3 F32B5.7 F42C5.9 F43B10.1 F54D1.6 fdgt-1 fln-2 frm-3 frm-5.1 gei-1 gfrl-1 gid-2 gldi-9 gly-6 gpb-1 H11E01.3 hda-4
hif-1 hlb-1 hlh-30 hum-4 hum-6 ifp-1 igcm-1 inx-1 inx-13 inx-5 itx-1 jac-1 jmjd-3.1 jph-1 K09A9.6 K09F5.6 kin-2 kin-20 kin-29 ldb-1 let-805 lev-10 lin-17 lin-2 lron-3
ltd-1 madd-2 maph-1.1 mboa-1 mca-2 mig-6 mlk-1 mrp-1 mxt-1 ncx-2 nep-2 nhr-3 nhr-41 nlg-1 noah-1 noah-2 oac-46 pan-1 pat-12 pat-2 pat-4 pes-4 plc-1 plx-2 prmn-1
pry-1 ptc-3 ptp-1 ptp-3 ptr-4 R03H10.2 rei-2 rga-5 rhgf-1 rig-3 rml-4 rpl-11.2 rrc-1 scd-1 sem-4 set-30 shn-1 slo-1 sma-9 soc-2 soc-3 sorb-1 spv-1 subs-4 sup-37
syg-1 syg-2 T04B8.5 T13H5.1 T14B1.1 T19C4.1 T21B6.3 T23F2.2 T28D6.4 tag-278 tag-343 tax-6 tln-1 tmc-1 tmc-2 tmem-184 tmem-24 toe-4 tpa-1 tsp-14 ttx-1 tub-2 uig-1 unc-1 unc-112
unc-36 unc-43 unc-44 unc-49 unc-51 unc-52 unc-53 unc-68 unc-70 unc-73 unc-82 unc-83 unc-9 vab-19 W03G11.4 W05F2.4 W06H8.6 wdr-62 Y64G10A.7 Y65B4BL.1 Y73E7A.8 zag-1 ZC190.4 zfh-2 zoo-1

Gene list: sequence-specific double-stranded DNA binding (GO:1990837)
